pyruvate dehydrogenase complex
Dictyostelium discoideum, Gene Ontology annotations

A multi-enzyme complex that catalyzes the oxidative decarboxylation of pyruvate to form acetyl-CoA. The complex comprises multiple copies of three enzymes referred to as E1, E2 and E3: pyruvate dehydrogenase (E1, which may be a homodimer or a heterotetramer of two alpha and two beta subunits, depending on species), dihydrolipoamide S-acetyltransferase (E2), and dihydrolipoamide dehydrogenase (E3). Additional proteins may also be present.

Identifier: GO:0045254
Synonyms: pyruvate dehydrogenase complex (lipoamide)
Parent terms: is a alpha-ketoacid dehydrogenase complex; is a acetyltransferase complex
Aspect: cellular component
Evidence codes: IBA biological aspect of ancestor; IEA electronic annotation; ISS sequence or structural similarity

Genes annotated directly (5):
- lpd (dihydrolipoamide dehydrogenase): part of, ISS PMID:15003488
- pdhA (pyruvate dehydrogenase E1 alpha subunit): part of, ISS; IBA
- pdhB (pyruvate dehydrogenase E1 beta subunit): part of, ISS; IBA
- pdhC (dihydrolipoamide acetyltransferase): part of, IEA; IBA
- pdhX (E3-binding protein): part of, IEA; ISS; IBA
